Organism: Homo sapiens
Source: Enrichr library BioPlex 2017
Set type: proteins that physically interact with the named protein or belong to its complex
Resource: http://bioplex.hms.harvard.edu/

Genes (41):
MRPL1, MRM3, MRPL47, MRPL50, MRPL10, MRPL15, MRPL37, MRPL44, MRPL35, MRPL41, MRPL27, MRPL39, MRPL19, RPL18, MRPL40, MRPL55, MRPL4, RPS8, MRPL2, MRPL57, HNRNPA1, MRPL30, MRPL38, MRPL32, MRPL45,
MRPL16, MRPS18A, MRPS30, MRPL13, MRPL12, MRPL9, MRPL58, ZNF331, MRPL42, MRPL3, MRPL17, GADD45GIP1, MALSU1, MRPL24, MRPL34, RPL13

Gene list: MRPL28
